Disease: Down-sloping shoulders
Species: Homo sapiens
Database: DisGeNET, all sources
UMLS: C1856872
Class: Finding

Score 0.1 to 0.3 (32):
- ATP7A (ATPase copper transporting alpha)
- RUNX2 (RUNX family transcription factor 2)
- EFNB1 (ephrin B1)
- ELN (elastin)
- EYA1 (EYA transcriptional coactivator and phosphatase 1)
- GTF2I (general transcription factor IIi)
- LIMK1 (LIM domain kinase 1)
- LMNA (lamin A/C)
- PAX1 (paired box 1)
- PTCH1 (patched 1)
- PTPN11 (protein tyrosine phosphatase non-receptor type 11)
- RFC2 (replication factor C subunit 2)
- TBX2 (T-box transcription factor 2)
- TBX5 (T-box transcription factor 5)
- TTN (titin)
- CLIP2 (CAP-Gly domain containing linker protein 2)
- NAA10 (N-alpha-acetyltransferase 10, NatA catalytic subunit)
- CUL4B (cullin 4B)
- PTCH2 (patched 2)
- BAZ1B (bromodomain adjacent to zinc finger domain 1B)
- GTF2IRD1 (GTF2I repeat domain containing 1)
- SEMA3E (semaphorin 3E)
- IRX5 (iroquois homeobox 5)
- TBL2 (transducin beta like 2)
- MLXIPL (MLX interacting protein like)
- SUFU (SUFU negative regulator of hedgehog signaling)
- BCOR (BCL6 corepressor)
- CHD7 (chromodomain helicase DNA binding protein 7)
- TRPV4 (transient receptor potential cation channel subfamily V member 4)
- PIEZO2 (piezo type mechanosensitive ion channel component 2)
- SPRTN (SprT-like N-terminal domain)
- TTN-AS1 (TTN antisense RNA 1)
